MAPK13 (mitogen-activated protein kinase 13)
Homo sapiens, KEA3, PTMsigDB library

Content: substrates from PTMsigDB

Substrates (6):
CCND3, EEF2K, HSF1, MAPT, SQSTM1, STMN1
